# response to virus

Organism: Sus scrofa
Source: Gene Ontology annotations
Aspect: biological process
Evidence codes: IBA biological aspect of ancestor; IDA direct assay; IEA electronic annotation; ISS sequence or structural similarity

Any process that results in a change in state or activity of a cell or an organism (in terms of movement, secretion, enzyme production, gene expression, etc.) as a result of a stimulus from a virus.

Genes annotated directly (4):
- HYAL1 (hyaluronidase 1): involved in, IEA; ISS in interaction with taxon 11746
- MX2 (MX dynamin like GTPase 2): involved in, IDA PMID:18977535; IEA
- RSAD2 (radical S-adenosyl methionine domain containing 2): involved in, IEA; ISS
- ZC3HAV1 (zinc finger CCCH-type containing, antiviral 1): involved in, IBA; IEA

Genes annotated directly: involved in, IEA (48):
ADAR AP1S1 APOB AUP1 BATF3 BCL3 CDK6 CHRM2 CLU CREBZF DCLK1 DDX3X DDX60 DHX58 FOXP3 GATA3 GTF2F1 HMGA2 HSPB1 HYAL2 IFI44 IFI44L IFIH1 IFIT2 IFIT3
IFIT5 IFNAR1 IFNGR1 IL12A IL17RA IL21 ISG15 ISG20 IVNS1ABP MST1R MX1 NMI OAS1 PIM2 PSMA2 RIGI RPS15A SMPD1 TBX21 TLR8 TNF TPT1 URI1

Further genes annotated to more specific terms (154):
A0A287A3I4, A0A5G2QA15, A0A8D1IP51, AICDA, AKAP1, ARF1, ATAD3A, ATF2, AZU1, BAX, BNIP3, BNIP3L, BPIFA1, BST2, CCL19, CD207, CGAS, CHUK, CLPB, DDIT4, DDX56, DHX15, DHX16, DHX35, DUOX1,
DUS2, F2RL1, FMR1, GBP5, GSDME, HERC5, HIF1A, HSP90AA1, I3LAM0, IFI6, IFITM1, IFNAR2, IFNB1, IFNE, IKBKE, IL28B, IL29, IL6, IRF1, IRF3, IRF5, IRF7, KAT2A, KDSR, LGALS8,
LIMK2, LOC100519082, LOC100625890, LOC100626247, LOC102161030, LOC102161418, MAP3K14, MAPK14, MARCHF2, MAVS, MBL2, MID2, MLKL, MMP12, MORC3, MYD88, NCBP1, NCBP3, NCK1, NDUFAF4, NFKB1, NFKBIZ, NLRC5, NLRP6, NMB,
NMBR, OAS2, OASL, OPRK1, OTUD4, PBLD, PDE12, PHB1, PLA2G10, PLSCR1, PML, POU2AF1, POU2F2, PRF1, PRKRA, RELA, RIOK3, RIPK3, RNASE6, RNASEL, RNF135, RRP1B, S100A6, SAMHD1, SENP7,
SERINC5, SETD2, SFTPD, SHFL, SMARCA5, STAT1, STAT2, STING1, SYK, TBK1, TGFB1, TICAM1, TLR2, TLR3, TLR7, TLR9, TMEM120A, TOMM70, TRAF6, TRIM10, TRIM11, TRIM13, TRIM14, TRIM15, TRIM17,
TRIM21, TRIM25, TRIM26, TRIM27, TRIM28, TRIM32, TRIM35, TRIM41, TRIM56, TRIM59, TRIM6, TRIM62, TRIM65, TRIM7, TRIM8, UAP1, UBE2W, UBL7, USP18, USP20, USP27X, USP44, USP7, VWCE, ZBP1,
ZCCHC3, ZDHHC1, ZDHHC11, ZNFX1

Identifier: GO:0009615
Synonyms: response to viruses
Parent terms: is a response to other organism
Child terms with annotated genes: detection of virus (2); defense response to virus (148); cellular response to virus (35)
